negative regulation of actin filament polymerization
Rattus norvegicus, Gene Ontology annotations

Any process that stops, prevents, or reduces the frequency, rate or extent of actin polymerization.

Identifier: GO:0030837
Synonyms: down regulation of actin filament polymerization; down-regulation of actin filament polymerization; downregulation of actin filament polymerization; negative regulation of actin polymerization
Parent terms: is a regulation of actin filament polymerization; is a negative regulation of protein polymerization; is a negative regulation of cytoskeleton organization; is a negative regulation of supramolecular fiber organization
Regulates: negatively regulates actin filament polymerization
Child terms with annotated genes: actin filament capping (28)
Aspect: biological process
Evidence codes: IBA biological aspect of ancestor; IDA direct assay; IEA electronic annotation; IMP mutant phenotype; ISO sequence orthology; ISS sequence or structural similarity

Genes annotated directly (15):
- Ssh1 (slingshot protein phosphatase 1): involved in, IEA; IBA
- Twf1 (twinfilin actin-binding protein 1): involved in, IMP PMID:33963280; IEA; ISO
- Hip1r (huntingtin interacting protein 1 related): involved in, IEA; ISO
- Pecam1 (platelet and endothelial cell adhesion molecule 1): involved in, IDA PMID:17662049
- Kank2 (KN motif and ankyrin repeat domains 2): involved in, IEA
- Kank1 (KN motif and ankyrin repeat domains 1): acts upstream of or within, ISO | involved in, IEA; IBA; ISO
- Capn1 (calpain 1): involved in, IMP PMID:25653381
- Arfgef1 (ARF guanine nucleotide exchange factor 1): involved in, ISS; IEA; ISO
- Ssh3 (slingshot protein phosphatase 3): involved in, IEA; IBA
- Ssh2 (slingshot protein phosphatase 2): involved in, IEA
- Prkcd (protein kinase C, delta): involved in, ISS; ISO
- Kank4 (KN motif and ankyrin repeat domains 4): involved in, IEA
- Add1 (adducin 1): involved in, IMP PMID:8675693
- Twf2 (twinfilin actin-binding protein 2): involved in, IEA; ISO
- Kank3 (KN motif and ankyrin repeat domains 3): involved in, IEA; IBA

Genes annotated directly: involved in, ISO (5):
- Slit2 (slit guidance ligand 2)
- Myadm (myeloid-associated differentiation marker)
- Cyrib (CYFIP related Rac1 interactor B)
- Tlr2 (toll-like receptor 2)
- Tmsb4x (thymosin beta 4, X-linked)

Genes annotated directly: acts upstream of or within, ISO (5):
- Bbs4 (Bardet-Biedl syndrome 4)
- Fhod3 (formin homology 2 domain containing 3)
- Mkks (MKKS centrosomal shuttling protein)
- Pfn2 (profilin 2)
- Tmsb15b2 (thymosin beta 15B2)

Further genes annotated to more specific terms (25):
- 4933400A11Rik
- Add2 (adducin 2)
- Add3 (adducin 3)
- Avil (advillin)
- Capg (capping actin protein, gelsolin like)
- Capza1 (capping actin protein of muscle Z-line subunit alpha 1)
- Capza2 (capping actin protein of muscle Z-line subunit alpha 2)
- Capza3 (capping actin protein of muscle Z-line subunit alpha 3)
- Capzb (capping actin protein of muscle Z-line subunit beta)
- Eps8 (EGFR pathway substrate 8, signaling adaptor)
- Flii (FLII, actin remodeling protein)
- Gsn (gelsolin)
- Lmod1 (leiomodin 1)
- Lmod2 (leiomodin 2)
- Lmod3 (leiomodin 3)
- Rdx (radixin)
- Scin (scinderin)
- Svil (supervillin)
- Tmod1 (tropomodulin 1)
- Tmod2 (tropomodulin 2)
- Tmod3 (tropomodulin 3)
- Tmod4 (tropomodulin 4)
- Tpm1 (tropomyosin 1)
- Vil1 (villin 1)
- Vill (villin-like)
